microRNA set: myotube differentiation (GO:0014902)
Species: Homo sapiens
Database: miEAA, GO Annotations indirect mature

microRNAs (292):
hsa-miR-548am-3p, hsa-miR-4708-3p, hsa-miR-6132, hsa-miR-6751-5p, hsa-miR-486-3p, hsa-miR-4265, hsa-miR-1233-5p, hsa-miR-1587, hsa-miR-3065-5p, hsa-miR-125b-5p, hsa-miR-125a-3p, hsa-miR-544b, hsa-miR-4439, hsa-miR-663a, hsa-miR-181a-5p, hsa-miR-4277, hsa-let-7g-5p, hsa-miR-3136-5p, hsa-miR-372-5p, hsa-miR-4800-5p, hsa-miR-4283, hsa-miR-376a-3p, hsa-miR-3620-5p, hsa-miR-548aq-3p, hsa-miR-4498,
hsa-miR-3942-3p, hsa-miR-34c-5p, hsa-miR-548ao-3p, hsa-miR-651-3p, hsa-miR-1205, hsa-miR-558, hsa-miR-548ah-3p, hsa-miR-3973, hsa-miR-203b-3p, hsa-miR-4651, hsa-miR-503-5p, hsa-miR-6836-5p, hsa-miR-6816-5p, hsa-miR-548aj-3p, hsa-miR-6722-3p, hsa-miR-3689d, hsa-miR-3151-5p, hsa-miR-449a, hsa-miR-15b-5p, hsa-miR-373-5p, hsa-miR-548ay-3p, hsa-miR-181c-5p, hsa-miR-3680-3p, hsa-miR-4537, hsa-miR-221-3p,
hsa-miR-4255, hsa-miR-3180-3p, hsa-miR-181b-5p, hsa-miR-7515, hsa-let-7b-5p, hsa-miR-433-5p, hsa-miR-1909-3p, hsa-miR-4700-5p, hsa-miR-17-5p, hsa-miR-4656, hsa-miR-218-5p, hsa-miR-6770-5p, hsa-miR-3183, hsa-miR-6829-5p, hsa-miR-16-5p, hsa-miR-557, hsa-miR-744-5p, hsa-miR-127-3p, hsa-miR-222-3p, hsa-miR-7-1-3p, hsa-miR-4650-5p, hsa-miR-4667-5p, hsa-let-7d-5p, hsa-let-7i-5p, hsa-miR-6787-5p,
hsa-miR-7844-5p, hsa-miR-4644, hsa-miR-93-5p, hsa-miR-4462, hsa-miR-3147, hsa-miR-548ae-3p, hsa-miR-6760-3p, hsa-miR-548ac, hsa-miR-590-3p, hsa-miR-6731-5p, hsa-miR-363-5p, hsa-miR-548n, hsa-miR-34a-5p, hsa-miR-7847-3p, hsa-miR-548z, hsa-miR-4747-5p, hsa-miR-369-3p, hsa-miR-655-3p, hsa-miR-181b-3p, hsa-miR-627-3p, hsa-miR-149-5p, hsa-miR-3186-3p, hsa-miR-3187-3p, hsa-miR-6853-5p, hsa-miR-6516-5p,
hsa-miR-552-3p, hsa-miR-7112-5p, hsa-miR-20b-5p, hsa-miR-6880-5p, hsa-miR-4671-5p, hsa-miR-3175, hsa-miR-6831-5p, hsa-miR-196a-5p, hsa-miR-584-3p, hsa-miR-4451, hsa-miR-206, hsa-miR-10a-5p, hsa-miR-8085, hsa-miR-6752-5p, hsa-miR-936, hsa-miR-3180, hsa-miR-1972, hsa-miR-548x-3p, hsa-miR-128-2-5p, hsa-miR-564, hsa-miR-6745, hsa-miR-548at-3p, hsa-miR-1-3p, hsa-miR-26b-5p, hsa-miR-4676-3p,
hsa-miR-4282, hsa-miR-6781-5p, hsa-miR-15a-5p, hsa-miR-374b-3p, hsa-miR-4458, hsa-miR-21-5p, hsa-miR-3678-3p, hsa-miR-185-3p, hsa-miR-6838-5p, hsa-miR-6878-5p, hsa-miR-4260, hsa-let-7f-5p, hsa-miR-106b-5p, hsa-miR-4689, hsa-miR-3148, hsa-miR-6793-5p, hsa-miR-374a-5p, hsa-miR-505-5p, hsa-miR-6847-5p, hsa-miR-371b-5p, hsa-miR-6872-5p, hsa-miR-23a-5p, hsa-let-7a-5p, hsa-miR-520h, hsa-miR-6499-3p,
hsa-miR-7110-5p, hsa-miR-4524b-5p, hsa-miR-9500, hsa-miR-214-3p, hsa-miR-342-5p, hsa-miR-8089, hsa-miR-2278, hsa-miR-6796-3p, hsa-miR-223-3p, hsa-miR-6505-5p, hsa-miR-588, hsa-miR-4435, hsa-miR-4741, hsa-miR-711, hsa-miR-449b-5p, hsa-miR-185-5p, hsa-miR-4425, hsa-miR-3154, hsa-miR-2467-3p, hsa-miR-92a-2-5p, hsa-miR-4447, hsa-miR-6769b-3p, hsa-miR-4725-3p, hsa-miR-892c-3p, hsa-miR-1301-5p,
hsa-miR-6780b-5p, hsa-miR-5001-5p, hsa-miR-5701, hsa-miR-335-5p, hsa-miR-4767, hsa-miR-551b-5p, hsa-miR-92b-3p, hsa-miR-548h-3p, hsa-miR-646, hsa-miR-3150b-3p, hsa-miR-4467, hsa-miR-548e-5p, hsa-miR-6507-3p, hsa-miR-4675, hsa-miR-2110, hsa-miR-1245b-3p, hsa-miR-507, hsa-miR-92a-3p, hsa-miR-4271, hsa-miR-608, hsa-miR-1185-5p, hsa-miR-4524a-5p, hsa-miR-450b-5p, hsa-miR-30c-1-3p, hsa-miR-155-5p,
hsa-miR-30c-2-3p, hsa-miR-548s, hsa-miR-135b-5p, hsa-miR-20a-5p, hsa-miR-128-1-5p, hsa-miR-613, hsa-miR-140-3p, hsa-miR-452-5p, hsa-miR-4306, hsa-miR-3119, hsa-miR-5002-5p, hsa-miR-762, hsa-miR-4492, hsa-miR-320a-3p, hsa-miR-6851-5p, hsa-miR-181b-2-3p, hsa-miR-6858-5p, hsa-miR-4723-3p, hsa-miR-653-3p, hsa-miR-484, hsa-miR-943, hsa-miR-4296, hsa-miR-1227-5p, hsa-miR-616-5p, hsa-miR-3138,
hsa-miR-4693-3p, hsa-miR-6502-5p, hsa-miR-6833-5p, hsa-miR-6835-5p, hsa-miR-6788-5p, hsa-miR-497-5p, hsa-miR-455-3p, hsa-miR-4489, hsa-miR-424-5p, hsa-miR-548d-3p, hsa-miR-4311, hsa-miR-99a-5p, hsa-miR-6842-5p, hsa-miR-6510-5p, hsa-miR-3927-3p, hsa-miR-194-3p, hsa-miR-7158-3p, hsa-miR-7151-3p, hsa-miR-4668-5p, hsa-miR-449b-3p, hsa-let-7c-5p, hsa-miR-519d-3p, hsa-miR-3670, hsa-miR-4322, hsa-miR-3196,
hsa-miR-548j-3p, hsa-miR-6778-5p, hsa-miR-4635, hsa-miR-548bb-3p, hsa-miR-4480, hsa-miR-4500, hsa-miR-181d-5p, hsa-miR-6803-5p, hsa-miR-4664-5p, hsa-miR-877-5p, hsa-miR-371a-5p, hsa-miR-6786-5p, hsa-miR-4701-5p, hsa-miR-5100, hsa-miR-98-5p, hsa-miR-23b-5p, hsa-miR-7111-3p, hsa-miR-6134, hsa-miR-340-5p, hsa-miR-520g-3p, hsa-miR-548c-3p, hsa-miR-4784, hsa-let-7e-5p, hsa-miR-4420, hsa-miR-195-5p,
hsa-miR-374c-5p, hsa-miR-25-5p, hsa-miR-7-2-3p, hsa-miR-4293, hsa-miR-23a-3p, hsa-miR-548l, hsa-miR-5002-3p, hsa-miR-499a-3p, hsa-miR-1908-5p, hsa-miR-4699-3p, hsa-miR-525-3p, hsa-miR-6814-3p, hsa-miR-4752, hsa-miR-524-3p, hsa-miR-4472, hsa-miR-5196-5p, hsa-miR-6820-5p
